WP_TGF_BETA_RECEPTOR_SIGNALING
Homo sapiens, MSigDB 2026.2.Hs, WikiPathways

TGF beta receptor signaling

Exact source: WP560

Members (55):
- BAMBI (BMP and activin membrane bound inhibitor)
- BMP4 (bone morphogenetic protein 4)
- CREBBP (CREB binding lysine acetyltransferase)
- CTNNB1 (catenin beta 1)
- EGF (epidermal growth factor)
- ENG (endoglin)
- EP300 (EP300 lysine acetyltransferase)
- FKBP1A (FKBP prolyl isomerase 1A)
- FOS (Fos proto-oncogene, AP-1 transcription factor subunit)
- FOXH1 (forkhead box H1)
- FST (follistatin)
- HRAS (HRas proto-oncogene, GTPase)
- IFNG (interferon gamma)
- INHBA (inhibin subunit beta A)
- ITGB6 (integrin subunit beta 6)
- JAK1 (Janus kinase 1)
- JUN (Jun proto-oncogene, AP-1 transcription factor subunit)
- LEF1 (lymphoid enhancer binding factor 1)
- LEFTY1 (left-right determination factor 1)
- LEFTY2 (left-right determination factor 2)
- LIF (LIF interleukin 6 family cytokine)
- LTBP1 (latent transforming growth factor beta binding protein 1)
- MAPK3 (mitogen-activated protein kinase 3)
- MAPK9 (mitogen-activated protein kinase 9)
- MIR302A (microRNA 302a)
- NFKB1 (nuclear factor kappa B subunit 1)
- NOG (noggin)
- RUNX2 (RUNX family transcription factor 2)
- RUNX3 (RUNX family transcription factor 3)
- SERPINE1 (serpin family E member 1)
- SKI (SKI proto-oncogene)
- SKIL (SKI like proto-oncogene)
- SMAD1 (SMAD family member 1)
- SMAD2 (SMAD family member 2)
- SMAD3 (SMAD family member 3)
- SMAD4 (SMAD family member 4)
- SMAD5 (SMAD family member 5)
- SMAD6 (SMAD family member 6)
- SMAD7 (SMAD family member 7)
- SMAD9 (SMAD family member 9)
- SPP1 (secreted phosphoprotein 1)
- STAT1 (signal transducer and activator of transcription 1)
- STAT3 (signal transducer and activator of transcription 3)
- TFE3 (transcription factor binding to IGHM enhancer 3)
- TGFB1 (transforming growth factor beta 1)
- TGFBR1 (transforming growth factor beta receptor 1)
- TGFBR2 (transforming growth factor beta receptor 2)
- TGFBR3 (transforming growth factor beta receptor 3)
- TGIF1 (TGFB induced factor homeobox 1)
- THBS1 (thrombospondin 1)
- TNF (tumor necrosis factor)
- WNT1 (Wnt family member 1)
- ZEB2 (zinc finger E-box binding homeobox 2)
- ZFYVE9 (zinc finger FYVE-type containing 9)
- ZNF423 (zinc finger protein 423)
